Organism: Homo sapiens
Source: miEAA, GO Annotations indirect mature

microRNAs (169):
hsa-let-7a-2-3p, hsa-let-7b-5p, hsa-let-7e-5p, hsa-let-7g-3p, hsa-let-7g-5p, hsa-miR-100-5p, hsa-miR-106a-3p, hsa-miR-106a-5p, hsa-miR-106b-5p, hsa-miR-1179, hsa-miR-1183, hsa-miR-1200, hsa-miR-122-3p, hsa-miR-1236-3p, hsa-miR-1237-3p, hsa-miR-1247-3p, hsa-miR-1248, hsa-miR-1281, hsa-miR-129-5p, hsa-miR-1304-3p, hsa-miR-1307-3p, hsa-miR-141-5p, hsa-miR-142-3p, hsa-miR-148a-3p, hsa-miR-148b-3p,
hsa-miR-150-5p, hsa-miR-153-3p, hsa-miR-17-5p, hsa-miR-181b-5p, hsa-miR-181d-5p, hsa-miR-186-3p, hsa-miR-18a-3p, hsa-miR-191-3p, hsa-miR-1911-3p, hsa-miR-1913, hsa-miR-193a-3p, hsa-miR-193b-3p, hsa-miR-1976, hsa-miR-200a-3p, hsa-miR-205-5p, hsa-miR-20a-5p, hsa-miR-20b-5p, hsa-miR-21-5p, hsa-miR-212-5p, hsa-miR-218-5p, hsa-miR-219a-1-3p, hsa-miR-22-3p, hsa-miR-26b-5p, hsa-miR-302a-3p, hsa-miR-302b-3p,
hsa-miR-302b-5p, hsa-miR-302c-3p, hsa-miR-302d-3p, hsa-miR-302d-5p, hsa-miR-302e, hsa-miR-3152-3p, hsa-miR-3174, hsa-miR-3177-5p, hsa-miR-320a-3p, hsa-miR-324-3p, hsa-miR-328-3p, hsa-miR-34a-5p, hsa-miR-3677-5p, hsa-miR-3680-3p, hsa-miR-372-3p, hsa-miR-373-3p, hsa-miR-374c-3p, hsa-miR-4252, hsa-miR-4275, hsa-miR-4284, hsa-miR-4324, hsa-miR-4424, hsa-miR-4433b-3p, hsa-miR-4436a, hsa-miR-4460,
hsa-miR-4485-5p, hsa-miR-4509, hsa-miR-450b-5p, hsa-miR-452-3p, hsa-miR-4638-5p, hsa-miR-4645-5p, hsa-miR-4668-5p, hsa-miR-4673, hsa-miR-4682, hsa-miR-4691-5p, hsa-miR-4699-3p, hsa-miR-4707-3p, hsa-miR-4722-3p, hsa-miR-4727-3p, hsa-miR-4731-5p, hsa-miR-4733-3p, hsa-miR-4742-5p, hsa-miR-4744, hsa-miR-4757-5p, hsa-miR-4772-3p, hsa-miR-4778-3p, hsa-miR-4793-5p, hsa-miR-4798-5p, hsa-miR-5000-3p, hsa-miR-507,
hsa-miR-5089-5p, hsa-miR-512-3p, hsa-miR-5193, hsa-miR-5196-3p, hsa-miR-519d-3p, hsa-miR-520a-3p, hsa-miR-520b-3p, hsa-miR-520c-3p, hsa-miR-520d-3p, hsa-miR-520e-3p, hsa-miR-520g-3p, hsa-miR-520h, hsa-miR-526b-3p, hsa-miR-544b, hsa-miR-548a-3p, hsa-miR-548ae-3p, hsa-miR-548ah-3p, hsa-miR-548aj-3p, hsa-miR-548am-3p, hsa-miR-548aq-3p, hsa-miR-548ar-3p, hsa-miR-548av-3p, hsa-miR-548az-3p, hsa-miR-548e-3p, hsa-miR-548f-3p,
hsa-miR-548j-3p, hsa-miR-548u, hsa-miR-548x-3p, hsa-miR-557, hsa-miR-5589-5p, hsa-miR-571, hsa-miR-595, hsa-miR-6072, hsa-miR-619-5p, hsa-miR-642a-3p, hsa-miR-642b-3p, hsa-miR-648, hsa-miR-6506-5p, hsa-miR-6515-3p, hsa-miR-652-3p, hsa-miR-660-3p, hsa-miR-670-3p, hsa-miR-6727-3p, hsa-miR-6741-3p, hsa-miR-6744-3p, hsa-miR-6747-3p, hsa-miR-6749-3p, hsa-miR-6753-5p, hsa-miR-6778-3p, hsa-miR-6790-3p,
hsa-miR-6791-3p, hsa-miR-6792-3p, hsa-miR-6798-5p, hsa-miR-6807-5p, hsa-miR-6809-5p, hsa-miR-6821-3p, hsa-miR-6829-3p, hsa-miR-6868-3p, hsa-miR-6870-3p, hsa-miR-6878-3p, hsa-miR-6881-3p, hsa-miR-6890-3p, hsa-miR-6891-3p, hsa-miR-7161-5p, hsa-miR-8084, hsa-miR-877-3p, hsa-miR-891b, hsa-miR-92a-3p, hsa-miR-93-5p

microRNA set: T-helper 1 cell activation (GO:0035711)
